Organism: Gallus gallus
Source: Gene Ontology annotations
Aspect: biological process
Evidence codes: IBA biological aspect of ancestor; IEA electronic annotation

Genes annotated directly (4):
- GRK2 (G protein-coupled receptor kinase 2): involved in, IBA; IEA
- GRK6 (G protein-coupled receptor kinase 6): involved in, IEA
- GRK7 (G protein-coupled receptor kinase 7): involved in, IEA
- LOC107051449 (beta-arrestin-1): involved in, IEA

Further genes annotated to more specific terms (3):
A0A8V0ZHG0, ARR3, SAG

GO term: desensitization of G protein-coupled receptor signaling pathway
The process that stops, prevents, or reduces the frequency, rate or extent of G protein-coupled receptor signaling pathway after prolonged stimulation with an agonist of the pathway.
Identifier: GO:0002029
Synonyms: desensitisation of G-protein coupled receptor protein signalling pathway; desensitization of G-protein coupled receptor protein signaling pathway
Parent terms: is a negative adaptation of signaling pathway; is a negative regulation of G protein-coupled receptor signaling pathway
Child terms with annotated genes: G protein-coupled receptor internalization (4)
